Organism: Homo sapiens
Source: Harmonizome dataset GO Cellular Component Annotations 2015
Set type: cellular component

Genes (56):
- ACTB (actin beta)
- ACTN1 (actinin alpha 1)
- ACTN2 (actinin alpha 2)
- ACTN4 (actinin alpha 4)
- ANK1 (ankyrin 1)
- BSN (bassoon presynaptic cytomatrix protein)
- CAP1 (cyclase associated actin cytoskeleton regulatory protein 1)
- CAPN2 (calpain 2)
- CAPZA2 (capping actin protein of muscle Z-line subunit alpha 2)
- CAPZA3 (capping actin protein of muscle Z-line subunit alpha 3)
- CFL1 (cofilin 1)
- CLASP1 (cytoplasmic linker associated protein 1)
- CORO1A (coronin 1A)
- CTTN (cortactin)
- DLC1 (DLC1 Rho GTPase activating protein)
- DLG4 (discs large MAGUK scaffold protein 4)
- DMTN (dematin actin binding protein)
- DSTN (destrin, actin depolymerizing factor)
- EEF1A1 (eukaryotic translation elongation factor 1 alpha 1)
- EPB41 (erythrocyte membrane protein band 4.1)
- EPB42 (erythrocyte membrane protein band 4.2)
- EZR (ezrin)
- FLNA (filamin A)
- GSN (gelsolin)
- GYPC (glycophorin C (Gerbich blood group))
- GYS2 (glycogen synthase 2)
- LANCL2 (LanC like glutathione S-transferase 2)
- LASP1 (LIM and SH3 protein 1)
- LLGL1 (LLGL scribble cell polarity complex component 1)
- MAPRE1 (microtubule associated protein RP/EB family member 1)
- MED28 (mediator complex subunit 28)
- MLPH (melanophilin)
- MPP1 (MAGUK p55 scaffold protein 1)
- MYADM (myeloid associated differentiation marker)
- MYH9 (myosin heavy chain 9)
- MYO1A (myosin IA)
- MYO1F (myosin IF)
- NF2 (NF2, moesin-ezrin-radixin like (MERLIN) tumor suppressor)
- NOS2 (nitric oxide synthase 2)
- NSMF (NMDA receptor synaptonuclear signaling and neuronal migration factor)
- PCLO (piccolo presynaptic cytomatrix protein)
- PDLIM2 (PDZ and LIM domain 2)
- PLEKHH2 (pleckstrin homology, MyTH4 and FERM domain containing H2)
- PPP1R9A (protein phosphatase 1 regulatory subunit 9A)
- PPP1R9B (protein phosphatase 1 regulatory subunit 9B)
- SCNN1A (sodium channel epithelial 1 subunit alpha)
- SELE (selectin E)
- SHROOM2 (shroom family member 2)
- SHROOM4 (shroom family member 4)
- SLC2A1 (solute carrier family 2 member 1)
- SLC4A1 (solute carrier family 4 member 1 (Diego blood group))
- TMOD1 (tropomodulin 1)
- TPM3 (tropomyosin 3)
- TPM4 (tropomyosin 4)
- TRPC4 (transient receptor potential cation channel subfamily C member 4)
- TRPV4 (transient receptor potential cation channel subfamily V member 4)

Set: cortical cytoskeleton
The portion of the cytoskeleton that lies just beneath the plasma membrane. (Gene Ontology, GO_0030863)
Link: http://amigo.geneontology.org/amigo/term/GO:0030863
